gastritis, atrophic; helicobacter infections; stomach neoplasms
Homo sapiens, Harmonizome dataset GAD Gene-Disease Associations

disease cluster belonging to disease group cancer (Genetic Association Database)

Set type: disease
Association: gene-disease associations curated from genetic association studies
Measurement: genetic association by data aggregation from genome-wide association and other genetic association studies

Genes (8):
AICDA HLA-DQA1 HLA-DQB1 HLA-DRB1 OGG1 PRKCH TLR2 TLR4
